# preimplantation embryonic lethality 1

Organism: Homo sapiens
Source: GenCC gene-disease validity submissions

Genes (1):
- TLE6 (TLE family member 6, subcortical maternal complex member): limited (autosomal recessive, Ambry Genetics); strong (autosomal recessive, Labcorp Genetics (formerly Invitae)) PMID:26537248 PMID:29606347; strong (autosomal recessive, PanelApp Australia) PMID:26537248 PMID:31897846

Identifier: MONDO:0014783
